microRNA set: GO0071547 pip body
Species: Homo sapiens
Database: miEAA, miRWalk GO mature

microRNAs (2):
- hsa-miR-124-3p
- hsa-miR-335-5p
